Disease: alpha thalassemia-X-linked intellectual disability syndrome
Species: Caenorhabditis elegans
Database: Alliance of Genome Resources disease annotations
Description: A syndrome characterized by a variable phenotype including distinctive craniofacial features, genital anomalies, hypotonia, and mild-to-profound developmental delay or intellectual disability, and alpha thalassemia that has material basis in mutation in the ATRX gene on Xq21.
Identifier: DOID:0110030
Synonyms: alpha-thalassemia/intellectual disability syndrome; alpha-thalassemia-mental retardation syndrome, nondeletion type; alpha-thalassemia mental retardation syndrome, non deletion type, X-linked; alpha-thalassemia-mental retardation syndrome, nondeletion type, X-linked; alpha-thalassemia-mental retardation, X-linked; Alpha-thalassemia X-linked mental retardation syndrome
Parent terms: is a X-linked dominant disease; is a alpha thalassemia; is a syndrome; is a X-Linked Intellectual Developmental Disorders
Evidence codes: IEA electronic annotation

Associated genes (1):
- xnp-1 (Transcriptional regulator ATRX homolog): implicated via orthology, IEA based on ATRX (Hsa), Atrx (Mmu), atrx (Dre)
